Gene list: Idiopathic adolescent scoliosis
Species: Homo sapiens
Database: Enrichr library Rare Diseases AutoRIF Gene Lists
Set type: genes associated with a disease
Resource: https://amp.pharm.mssm.edu/geneshot/

Genes (126):
- HGS (hepatocyte growth factor-regulated tyrosine kinase substrate)
- BNC2 (basonuclin zinc finger protein 2)
- MIP (major intrinsic protein of lens fiber)
- ARC (activity regulated cytoskeleton associated protein)
- CNTNAP2 (contactin associated protein 2)
- FBN2 (fibrillin 2)
- NSF (N-ethylmaleimide sensitive factor, vesicle fusing ATPase)
- NODAL (nodal growth differentiation factor)
- LAT (linker for activation of T cells)
- SH3GL1 (SH3 domain containing GRB2 like 1, endophilin A2)
- SHOX (SHOX homeobox)
- KIT (KIT proto-oncogene, receptor tyrosine kinase)
- CPO (carboxypeptidase O)
- MARCO (macrophage receptor with collagenous structure)
- NNT (nicotinamide nucleotide transhydrogenase)
- LBX1 (ladybird homeobox 1)
- TPH1 (tryptophan hydroxylase 1)
- SRM (spermidine synthase)
- IDE (insulin degrading enzyme)
- RIOX2 (ribosomal oxygenase 2)
- MSC (musculin)
- SMAD4 (SMAD family member 4)
- PAH (phenylalanine hydroxylase)
- PAM (peptidylglycine alpha-amidating monooxygenase)
- ACE (angiotensin I converting enzyme)
- KY (kyphoscoliosis peptidase)
- FBN1 (fibrillin 1)
- IVD (isovaleryl-CoA dehydrogenase)
- C5 (complement C5)
- C7 (complement C7)
- TF (transferrin)
- PTH (parathyroid hormone)
- VDR (vitamin D receptor)
- IGF1 (insulin like growth factor 1)
- PAX3 (paired box 3)
- MTNR1B (melatonin receptor 1B)
- MCC (MCC regulator of Wnt signaling pathway)
- MAK (male germ cell associated kinase)
- ATR (ATR checkpoint kinase)
- PTN (pleiotrophin)
- KLHL27 (kelch like family member 27)
- C2 (complement C2)
- MMP9 (matrix metallopeptidase 9)
- REN (renin)
- COL1A1 (collagen type I alpha 1 chain)
- SOCS3 (suppressor of cytokine signaling 3)
- CAD (carbamoyl-phosphate synthetase 2, aspartate transcarbamylase, and dihydroorotase)
- PALM2AKAP2 (PALM2 and AKAP2 fusion)
- PALM (paralemmin)
- ADGRG6 (adhesion G protein-coupled receptor G6)
- GK (glycerol kinase)
- ITCH (itchy E3 ubiquitin protein ligase)
- SPR (sepiapterin reductase)
- PTS (6-pyruvoyltetrahydropterin synthase)
- COIL (coilin)
- TLE5 (TLE family member 5, transcriptional modulator)
- APP (amyloid beta precursor protein)
- LBP (lipopolysaccharide binding protein)
- RHO (rhodopsin)
- COL2A1 (collagen type II alpha 1 chain)
- ESR1 (estrogen receptor 1)
- CALM1 (calmodulin 1)
- RUNX2 (RUNX family transcription factor 2)
- CAST (calpastatin)
- FGF2 (fibroblast growth factor 2)
- CASP3 (caspase 3)
- DAP (death associated protein)
- DDT (D-dopachrome tautomerase)
- MVP (major vault protein)
- SOX10 (SRY-box transcription factor 10)
- SRR (serine racemase)
- SHD (Src homology 2 domain containing transforming protein D)
- STRADA (STE20 related adaptor alpha)
- FH (fumarate hydratase)
- MALL (mal, T cell differentiation protein like)
- SMS (spermine synthase)
- COL1A2 (collagen type I alpha 2 chain)
- DSCAM (DS cell adhesion molecule)
- AGA (aspartylglucosaminidase)
- SAG (S-antigen visual arrestin)
- SV2A (synaptic vesicle glycoprotein 2A)
- DMD (dystrophin)
- C6 (complement C6)
- MSN (moesin)
- FAS (Fas cell surface death receptor)
- SMAD3 (SMAD family member 3)
- SOX9 (SRY-box transcription factor 9)
- ARSD (arylsulfatase D)
- MOK (MOK protein kinase)
- TNF (tumor necrosis factor)
- TES (testin LIM domain protein)
- POR (cytochrome p450 oxidoreductase)
- VANGL1 (VANGL planar cell polarity protein 1)
- ATM (ATM serine/threonine kinase)
- TNFRSF11A (TNF receptor superfamily member 11a)
- KIN (Kin17 DNA and RNA binding protein)
- IL6 (interleukin 6)
- KCNJ2 (potassium inwardly rectifying channel subfamily J member 2)
- NOS1 (nitric oxide synthase 1)
- NMS (neuromedin S)
- MAPK7 (mitogen-activated protein kinase 7)
- BAD (BCL2 associated agonist of cell death)
- MTNR1A (melatonin receptor 1A)
- BMP2 (bone morphogenetic protein 2)
- ACTN3 (actinin alpha 3)
- ESR2 (estrogen receptor 2)
- BROX (BRO1 domain and CAAX motif containing)
- FEV (FEV transcription factor, ETS family member)
- IL17C (interleukin 17C)
- TIMP2 (TIMP metallopeptidase inhibitor 2)
- CHL1 (cell adhesion molecule L1 like)
- TGFB1 (transforming growth factor beta 1)
- MATN1 (matrilin 1)
- PITX1 (paired like homeodomain 1)
- SARS1 (seryl-tRNA synthetase 1)
- RAN (RAN, member RAS oncogene family)
- C3 (complement C3)
- ADA (adenosine deaminase)
- TGFBR2 (transforming growth factor beta receptor 2)
- CTRC (chymotrypsin C)
- PCNA (proliferating cell nuclear antigen)
- VIP (vasoactive intestinal peptide)
- STRAP (serine/threonine kinase receptor associated protein)
- INHA (inhibin subunit alpha)
- MMP3 (matrix metallopeptidase 3)
- ECD (ecdysoneless cell cycle regulator)
